Compound: Kinome_402
Species: Homo sapiens
Database: DSigDB
Evidence: kinase inhibitor profiling, Roche panel

Targets (4):
- KDR (kinase insert domain receptor): Ki 12.5893 nM
- NTRK2 (neurotrophic receptor tyrosine kinase 2): Ki 12.5893 nM
- PDGFRB (platelet derived growth factor receptor beta): Ki 7.94328 nM
- RET (ret proto-oncogene): Ki 3.98107 nM
